fertilization
Rattus norvegicus, Gene Ontology annotations

The union of gametes of opposite sexes during the process of sexual reproduction to form a zygote. It involves the fusion of the gametic nuclei (karyogamy) and cytoplasm (plasmogamy).

Identifier: GO:0009566
Synonyms: syngamy
Parent terms: is a reproductive process; part of sexual reproduction
Child terms with annotated genes: single fertilization (187)
Aspect: biological process
Evidence codes: IBA biological aspect of ancestor; IEA electronic annotation; ISO sequence orthology; ISS sequence or structural similarity; TAS traceable author statement

Genes annotated directly (10):
- Actl9b (actin-like 9b): involved in, ISS
- Catsper2 (cation channel, sperm associated 2): acts upstream of or within, ISO | involved in, IBA
- Fam170a (family with sequence similarity 170, member A): involved in, IBA
- Fam170b (family with sequence similarity 170, member B): involved in, IBA
- Meiob (meiosis specific with OB-fold): involved in, ISS; IEA; ISO
- Park7 (Parkinsonism associated deglycase): involved in, TAS PMID:14662519
- Pcsk4 (proprotein convertase subtilisin/kexin type 4): acts upstream of or within, ISO | involved in, ISS; ISO
- Rimbp3 (RIMS binding protein 3): involved in, IBA; ISO
- Spata46 (spermatogenesis associated 46): involved in, IBA
- Tdrd9 (tudor domain containing 9): involved in, ISS; IEA; ISO

Genes annotated directly: acts upstream of or within, ISO (36):
- Sptbn4 (spectrin, beta, non-erythrocytic 4)
- Clic4 (CLIC family member 4)
- Rad21l1 (RAD21 cohesin complex component like 1)
- Mael (maelstrom spermatogenic transposon silencer)
- Bcl2l1 (Bcl2-like 1)
- Fndc3a (fibronectin type III domain containing 3a)
- Nectin3 (nectin cell adhesion molecule 3)
- Pla2g10 (phospholipase A2, group X)
- Ooep (oocyte expressed protein)
- Map7 (microtubule-associated protein 7)
- Bax (BCL2 associated X, apoptosis regulator)
- Aaas (aladin WD repeat nucleoporin)
- Ttll5 (tubulin tyrosine ligase like 5)
- Nr2f2 (nuclear receptor subfamily 2, group F, member 2)
- Ehmt2 (euchromatic histone lysine methyltransferase 2)
- Klhl10 (kelch-like family member 10)
- Bbs1 (Bardet-Biedl syndrome 1)
- Tex15 (testis expressed 15, meiosis and synapsis associated)
- Apob (apolipoprotein B)
- Atp1a4 (ATPase Na+/K+ transporting subunit alpha 4)
- Spata33 (spermatogenesis associated 33)
- Prdm14 (PR/SET domain 14)
- Nectin2 (nectin cell adhesion molecule 2)
- Zfx (zinc finger protein X-linked)
- Nlrp5 (NLR family, pyrin domain containing 5)
- Tex11 (testis expressed 11)
- Spata22 (spermatogenesis associated 22)
- Duox2 (dual oxidase 2)
- Insl6 (insulin-like 6)
- Sycp2 (synaptonemal complex protein 2)
- Ar (androgen receptor)
- Spink2 (serine peptidase inhibitor, Kazal type 2)
- Iftap (intraflagellar transport associated protein)
- Ube2q1 (ubiquitin conjugating enzyme E2 Q1)
- Ybx3 (Y box binding protein 3)
- Rec8 (REC8 meiotic recombination protein)

Genes annotated directly: involved in, ISS; ISO (6):
Acrbp, Actl7a, Lyzl4, Nell2, Spesp1, Tex101

Genes annotated directly: involved in, ISO (7):
- Adam3 (ADAM metallopeptidase domain 3A)
- Lyzl6 (lysozyme-like 6)
- Tdrkh (tudor and KH domain containing)
- Actl9 (actin-like 9)
- Klk14 (kallikrein related-peptidase 14)
- Fimp1 (fertilization-influencing membrane protein 1)
- Tdrd12 (tudor domain containing 12)

Genes annotated directly: involved in, IEA; ISO (5):
Astl Kcnu1 Ovch2 Spaca4 Tssk4

Further genes annotated to more specific terms (173):
Smad4, Hoxd11, Spam1, Rims1, Ash1l, Col6a1, Xndc1n, Plcb1, Ppp3r2, Ccdc159, Ap3b1, Izumo1r, Rnase10, Axdnd1, Dcaf8, Fetub, Wdr48, Catspert, Cfap119, Camk2b, Sofu1, Lrrc46, Spaca7, Vdac2, Dcst2,
Trim36, Aldoa, Wt1, Spaca6, Hspa1l, Glrb, Zan, Poc1b, C4bpa, Snu13, Umodl1, Gmnc, Mcidas, Garin5b, Syt6, Clpsl2, Ccdc183, Adam2, Zpbp2, Cct2, Zp4, Plcz1, Rabl2, Spaca3, Tarbp2,
Bbof1, Hyal5, Rab3a, Hoxa11, Itpr1, C5h1orf94, Cct6a, Tbxt, Cecr2, Lypd4, Lrriq1, Tmem95, Fbxo24, Trpc3, Ube3a, Dkkl1, Cep78, Iqcn, Spaca5, Tmprss12, Abhd2, Atp8b3, Cct8, Tcp1, Zp3r,
Hoxd10, Cep112, Cct3, Cd9, Trpc7, Smcp, Plat, Plcd4, Hspa1a, Garin3, Ly6k, Hexb, Cct4, Kdm5b, Ccdc188, Adam32, Cct7, Odad3, Arsa, Syt8, Ccdc146, Kmt2c, Cfap206, Ccno, Cfap57,
Sppl2c, Hoxa9, Wee2, Crkl, Foxl2, Cast, Adam1a, Unc13b, Tnp2, Fancl, Cwf19l2, Pikfyve, Cfap52, Zpbp, Zp1, Pithd1, Cylc1, Stx2, Tex46, Iqch, Garin2, Npr2, Antxr2, B4galt1, Catsper1,
Prnd, Glra1, Fer1l5, Fsip1, Ubap2l, Hspa1b, Acr, Cct5, Zp2, Hoxa10, Adam24, Adam5, Eqtn, Dcst1, Hoxd9, Prss55, Tmem81, Adcy3, Tpst2, Cfap70, Frey1, Hyal3, Sec23ip, Slc22a16, Garin5a,
Cep70, Ppp3cc, Adam1b, Npm2, Ccdc136, Slirp, Trpc2, Spa17, Cylc2, Fance, Lcn6, Glipr1l1, Izumo1, Wdr54, Zp3, Clgn, Drc1, Cntln, Hps1, H1f6, Myh9, Garin1b, Prss37
